Organism: Homo sapiens
Source: Enrichr library Rare Diseases AutoRIF Gene Lists
Set type: genes associated with a disease
Resource: https://amp.pharm.mssm.edu/geneshot/

Genes (109):
- CIC (capicua transcriptional repressor)
- SRC (SRC proto-oncogene, non-receptor tyrosine kinase)
- PDF (peptide deformylase, mitochondrial)
- IL22 (interleukin 22)
- POR (cytochrome p450 oxidoreductase)
- STS (steroid sulfatase)
- SCT (secretin)
- FOS (Fos proto-oncogene, AP-1 transcription factor subunit)
- STAR (steroidogenic acute regulatory protein)
- PALM (paralemmin)
- TLR4 (toll like receptor 4)
- MEFV (MEFV innate immunity regulator, pyrin)
- BAD (BCL2 associated agonist of cell death)
- INS (insulin)
- LSR (lipolysis stimulated lipoprotein receptor)
- F2 (coagulation factor II, thrombin)
- MYD88 (MYD88 innate immune signal transduction adaptor)
- ACE (angiotensin I converting enzyme)
- CA2 (carbonic anhydrase 2)
- MBP (myelin basic protein)
- CPB2 (carboxypeptidase B2)
- FRY (FRY microtubule binding protein)
- CRP (C-reactive protein)
- ARHGEF1 (Rho guanine nucleotide exchange factor 1)
- BID (BH3 interacting domain death agonist)
- C7 (complement C7)
- CASP1 (caspase 1)
- UBC (ubiquitin C)
- MAL (mal, T cell differentiation protein (MAL blood group))
- ANG (angiogenin)
- RTCA (RNA 3'-terminal phosphate cyclase)
- PAK1 (p21 (RAC1) activated kinase 1)
- IL1B (interleukin 1 beta)
- TLR5 (toll like receptor 5)
- IL10 (interleukin 10)
- BAX (BCL2 associated X, apoptosis regulator)
- CD14 (CD14 molecule)
- PREP (prolyl endopeptidase)
- CXCL1 (C-X-C motif chemokine ligand 1)
- TLR2 (toll like receptor 2)
- CFP (complement factor properdin)
- FAS (Fas cell surface death receptor)
- CPE (carboxypeptidase E)
- CHIA (chitinase acidic)
- RIDA (reactive intermediate imine deaminase A)
- RHO (rhodopsin)
- EGF (epidermal growth factor)
- ACD (ACD shelterin complex subunit and telomerase recruitment factor)
- CBLIF (cobalamin binding intrinsic factor)
- GRP (gastrin releasing peptide)
- MUC2 (mucin 2, oligomeric mucus/gel-forming)
- CCL2 (C-C motif chemokine ligand 2)
- LDHA (lactate dehydrogenase A)
- SRL (sarcalumenin)
- C3 (complement C3)
- AGA (aspartylglucosaminidase)
- RAC1 (Rac family small GTPase 1)
- IL17C (interleukin 17C)
- NOD2 (nucleotide binding oligomerization domain containing 2)
- CXCL2 (C-X-C motif chemokine ligand 2)
- HP (haptoglobin)
- APC (APC regulator of Wnt signaling pathway)
- RHOC (ras homolog family member C)
- KY (kyphoscoliosis peptidase)
- C2 (complement C2)
- POLE (DNA polymerase epsilon, catalytic subunit)
- GAN (gigaxonin)
- PTS (6-pyruvoyltetrahydropterin synthase)
- RHOA (ras homolog family member A)
- SARS1 (seryl-tRNA synthetase 1)
- CASP3 (caspase 3)
- MARCO (macrophage receptor with collagenous structure)
- MALL (mal, T cell differentiation protein like)
- POLK (DNA polymerase kappa)
- NPS (neuropeptide S)
- C6 (complement C6)
- MPO (myeloperoxidase)
- ARC (activity regulated cytoskeleton associated protein)
- CDC42 (cell division cycle 42)
- TNF (tumor necrosis factor)
- MYC (MYC proto-oncogene, bHLH transcription factor)
- BCR (BCR activator of RhoGEF and GTPase)
- STAT3 (signal transducer and activator of transcription 3)
- TLE5 (TLE family member 5, transcriptional modulator)
- CD37 (CD37 molecule)
- CPD (carboxypeptidase D)
- NNT (nicotinamide nucleotide transhydrogenase)
- CALCA (calcitonin related polypeptide alpha)
- REN (renin)
- SUN5 (Sad1 and UNC84 domain containing 5)
- IVD (isovaleryl-CoA dehydrogenase)
- AHR (aryl hydrocarbon receptor)
- GAL (galanin and GMAP prepropeptide)
- KIT (KIT proto-oncogene, receptor tyrosine kinase)
- TAT (tyrosine aminotransferase)
- CD4 (CD4 molecule)
- LTA (lymphotoxin alpha)
- NLRP3 (NLR family pyrin domain containing 3)
- CDA (cytidine deaminase)
- TOX (thymocyte selection associated high mobility group box)
- RHOB (ras homolog family member B)
- MSC (musculin)
- APP (amyloid beta precursor protein)
- MSN (moesin)
- SP4 (Sp4 transcription factor)
- TOP2A (DNA topoisomerase II alpha)
- CCS (copper chaperone for superoxide dismutase)
- IL6 (interleukin 6)
- MPG (N-methylpurine DNA glycosylase)

Gene list: Clostridium difficile
